GO term: aorta development
Species: Mus musculus
Database: Gene Ontology annotations
Description: The progression of the aorta over time, from its initial formation to the mature structure. An aorta is an artery that carries blood from the heart to other parts of the body.
Identifier: GO:0035904
Parent terms: is a artery development
Child terms with annotated genes: ascending aorta development (5); descending aorta development (2); dorsal aorta development (10); aorta morphogenesis (35)
Aspect: biological process
Evidence codes: IBA biological aspect of ancestor; IDA direct assay; IEA electronic annotation; IGI genetic interaction; IMP mutant phenotype

Genes annotated directly (43):
- Gusb (glucuronidase, beta): acts upstream of or within, IDA PMID:21944884; IMP PMID:21944884
- Hectd1 (HECT domain E3 ubiquitin protein ligase 1): acts upstream of or within, IMP PMID:25807483
- Ednra (endothelin receptor type A): involved in, IMP PMID:14585980; IMP (part of embryonic heart tube development) PMID:31219639
- Smad6 (SMAD family member 6): acts upstream of or within, IMP PMID:25807483
- Lrp1 (low density lipoprotein receptor-related protein 1): involved in, IEA
- Dctn5 (dynactin 5): acts upstream of or within, IMP PMID:25807483
- Myh10 (myosin, heavy polypeptide 10, non-muscle): acts upstream of or within, IMP PMID:25807483
- Adamts6 (ADAM metallopeptidase with thrombospondin type 1 motif 6): acts upstream of or within, IMP PMID:25807483
- Gla (galactosidase, alpha): acts upstream of or within, IMP PMID:32428018
- Aplnr (apelin receptor): involved in, IMP PMID:23603510
- Naglu (alpha-N-acetylglucosaminidase (Sanfilippo disease IIIB)): acts upstream of or within, IMP PMID:32428018
- Pde2a (phosphodiesterase 2A, cGMP-stimulated): acts upstream of or within, IMP PMID:25807483
- Ap2b1 (adaptor-related protein complex 2, beta 1 subunit): acts upstream of or within, IMP PMID:25807483
- Lep (leptin): acts upstream of or within, IMP PMID:23413430
- Megf8 (multiple EGF-like-domains 8): acts upstream of or within, IMP PMID:32203821 | involved in, IBA
- Dnm2 (dynamin 2): acts upstream of or within, IMP PMID:25807483
- Sufu (SUFU negative regulator of hedgehog signaling): acts upstream of or within, IMP PMID:25807483
- Snx17 (sorting nexin 17): acts upstream of or within, IMP PMID:25807483
- Chd7 (chromodomain helicase DNA binding protein 7): acts upstream of or within, IMP PMID:26102480
- Cntrl (centriolin): acts upstream of or within, IMP PMID:25807483
- Pkd2 (polycystin 2, transient receptor potential cation channel): involved in, IEA
- Tab1 (TGF-beta activated kinase 1/MAP3K7 binding protein 1): acts upstream of or within, IMP PMID:25807483
- Efemp2 (epidermal growth factor-containing fibulin-like extracellular matrix protein 2): involved in, IMP PMID:20019329
- Ndst1 (N-deacetylase/N-sulfotransferase (heparan glucosaminyl) 1): acts upstream of or within, IMP PMID:25807483
- Pcdha9 (protocadherin alpha 9): acts upstream of or within, IMP PMID:34888534
- Ccdc93 (coiled-coil domain containing 93): acts upstream of or within, IMP PMID:39250516
- Lrp2 (low density lipoprotein receptor-related protein 2): acts upstream of or within, IMP PMID:25807483 | involved in, IEA
- Cxcr4 (C-X-C motif chemokine receptor 4): acts upstream of or within, IMP PMID:25807483
- Kif7 (kinesin family member 7): acts upstream of or within, IMP PMID:25807483
- Fuz (fuzzy planar cell polarity protein): acts upstream of or within, IMP PMID:25807483
- Prickle1 (prickle planar cell polarity protein 1): acts upstream of or within, IMP PMID:25807483
- Ltbp1 (latent transforming growth factor beta binding protein 1): acts upstream of or within, IMP PMID:25807483
- Prdm1 (PR domain containing 1, with ZNF domain): acts upstream of or within, IMP PMID:25807483
- Robo1 (roundabout guidance receptor 1): involved in, IGI with Robo2 PMID:25691540
- Gaa (glucosidase, alpha, acid): acts upstream of or within, IMP PMID:32428018
- Lox (lysyl oxidase): acts upstream of or within, IMP PMID:25807483
- Egr2 (early growth response 2): involved in, IMP PMID:25344368
- Plxnd1 (plexin D1): acts upstream of or within, IMP PMID:25807483
- Smarca4 (SWI/SNF related, matrix associated, actin dependent regulator of chromatin, subfamily a, member 4): acts upstream of or within, IMP PMID:25807483
- Robo2 (roundabout guidance receptor 2): involved in, IGI with Robo1 PMID:25691540
- Fam3d (FAM3 metabolism regulating signaling molecule D): acts upstream of or within, IMP PMID:29853563
- Col3a1 (collagen, type III, alpha 1): involved in, IMP PMID:20587693; IMP PMID:21071432; IMP PMID:23630948
- Enpp1 (ectonucleotide pyrophosphatase/phosphodiesterase 1): involved in, IMP PMID:22359666; IMP PMID:26624227; IMP (part of cellular response to sodium phosphate) PMID:28798354

Further genes annotated to more specific terms (33):
- Acvrl1 (activin A receptor, type II-like 1)
- Adamts9 (ADAM metallopeptidase with thrombospondin type 1 motif 9)
- Bmpr1a (bone morphogenetic protein receptor, type 1A)
- Chrd (chordin)
- Dll4 (delta like canonical Notch ligand 4)
- Eng (endoglin)
- Eya1 (EYA transcriptional coactivator and phosphatase 1)
- Fgf8 (fibroblast growth factor 8)
- Fkbp10 (FK506 binding protein 10)
- Foxh1 (forkhead box H1)
- Hes1 (hes family bHLH transcription factor 1)
- Hey1 (hairy/enhancer-of-split related with YRPW motif 1)
- Hey2 (hairy/enhancer-of-split related with YRPW motif 2)
- Jag1 (jagged 1)
- Kat6a (K(lysine) acetyltransferase 6A)
- Mir143 (microRNA 143)
- Mir145a (microRNA 145a)
- Mylk (myosin, light polypeptide kinase)
- Ngfr (nerve growth factor receptor (TNFR superfamily, member 16))
- Nkx3-1 (NK3 homeobox 1)
- Nprl3 (nitrogen permease regulator-like 3)
- Pdgfrb (platelet derived growth factor receptor, beta polypeptide)
- Prox1 (prospero homeobox 1)
- Rbpj (recombination signal binding protein for immunoglobulin kappa J region)
- Sec24b (SEC24 homolog B, COPII coat complex component)
- Six1 (sine oculis-related homeobox 1)
- Sox4 (SRY (sex determining region Y)-box 4)
- Srf (serum response factor)
- Tbx1 (T-box 1)
- Tbx2 (T-box 2)
- Tfap2b (transcription factor AP-2 beta)
- Tgfb2 (transforming growth factor, beta 2)
- Tgfbr2 (transforming growth factor, beta receptor II)
